Organism: Homo sapiens
Source: miEAA, miRWalk GO mature

microRNAs (85):
hsa-miR-217-5p, hsa-miR-10a-5p, hsa-miR-93-5p, hsa-miR-183-5p, hsa-miR-1909-5p, hsa-miR-27b-3p, hsa-miR-181b-5p, hsa-miR-106b-3p, hsa-miR-1301-3p, hsa-miR-125a-5p, hsa-miR-335-5p, hsa-miR-155-5p, hsa-miR-361-3p, hsa-miR-196a-5p, hsa-miR-331-3p, hsa-miR-16-5p, hsa-miR-365a-3p, hsa-miR-361-5p, hsa-miR-18a-5p, hsa-miR-18a-3p, hsa-miR-18b-5p, hsa-miR-378a-3p, hsa-miR-98-5p, hsa-let-7a-5p, hsa-miR-339-5p,
hsa-miR-17-5p, hsa-miR-192-5p, hsa-miR-197-3p, hsa-miR-200a-3p, hsa-miR-484, hsa-miR-193b-3p, hsa-miR-122-5p, hsa-miR-106b-5p, hsa-miR-324-5p, hsa-miR-421, hsa-miR-26b-5p, hsa-miR-28-5p, hsa-miR-215-5p, hsa-miR-132-3p, hsa-miR-101-3p, hsa-miR-124-3p, hsa-miR-20a-5p, hsa-miR-186-5p, hsa-miR-15a-5p, hsa-miR-320a-3p, hsa-miR-92a-3p, hsa-miR-532-5p, hsa-miR-222-3p, hsa-miR-1296-5p, hsa-miR-7-5p,
hsa-miR-148b-3p, hsa-miR-103a-3p, hsa-miR-141-3p, hsa-miR-1224-5p, hsa-miR-375-3p, hsa-let-7b-5p, hsa-miR-877-5p, hsa-miR-769-5p, hsa-miR-100-5p, hsa-miR-21-5p, hsa-miR-296-3p, hsa-miR-744-5p, hsa-miR-708-5p, hsa-let-7e-5p, hsa-miR-378c, hsa-miR-149-5p, hsa-miR-125b-5p, hsa-miR-615-3p, hsa-miR-26a-5p, hsa-miR-373-3p, hsa-miR-605-5p, hsa-miR-30a-5p, hsa-miR-652-3p, hsa-miR-423-5p, hsa-miR-25-3p,
hsa-miR-603, hsa-miR-30d-5p, hsa-miR-19b-3p, hsa-miR-221-3p, hsa-miR-99a-5p, hsa-miR-1-3p, hsa-miR-130b-3p, hsa-miR-15b-5p, hsa-miR-935, hsa-miR-505-3p

microRNA set: GO0006888 er to golgi vesicle mediated transport
